NR1H3 (nuclear receptor subfamily 1 group H member 3)
Homo sapiens, ChEA3 tissue library, colon

Content: genes co-expressed with the factor in samples of this tissue

Co-expressed genes (300):
MTG1 WASH3P CBLC TMEM120A COA3 SSH3 TMC4 MAP1LC3A TRPT1 ABHD11 H2AJ PRSS8 ACOT8 SIRT7 GPR35 SMDT1 RNF5 PDLIM1 ZFPL1 FKBP2 LYPLA2 ARAF PPDPF NDUFB11 CCL15-CCL14
GALT PRXL2B COMMD7 FCGRT NDUFB4 RPH3AL PARP3 CHMP6 ABHD14B NDUFA3 NDUFA10 STX5 ACBD4 CCDC159 NDUFB10 YIPF2 PRSS3 IQSEC2 MRPL34 GMPPA TRIP4 NDUFA7 STK16 C1QC USF1
COPE TP53I13 BABAM1 NDUFS3 SPHK2 PRRG2 ATP6AP1 DHRS4L2 SLC29A3 BLOC1S1 IFI35 CXCL14 GSS ZFAND2B SLC35A4 SGSM3 TRIM3 PRR15L ATP6V0D1 EIF4EBP3 ZFYVE19 SPSB3 PPP1R7 RPP25L RABGGTA
COA4 C14orf119 CAMTA1 CALML4 DHRS4 CDK2AP2 SUCLG1 RDH5 OST4 STXBP2 BBS1 GNG5 TMEM230 BRK1 DNAJC4 RNASEK PEX16 B3GNT8 TMEM134 C1orf210 SQOR ATP5PF DAD1 DYNLRB1 COG4
TBC1D10A PEX11B RP11-77K12.1 DBNDD2 MIEN1 POLR2I AP3S2 TSTD1 HSBP1L1 PIN1 TMEM176A TCN2 OTUB1 RBX1 CNKSR1 MPI EMC4 ALDH2 TMEM183A ATAT1 NDUFC2-KCTD14 TMBIM4 AIFM2 ZNF706 AUP1
JOSD2 PEX14 MCEE ZDHHC12 C6orf136 SPIB POU2AF3 C19orf53 TMEM143 PRR13 TMSB4XP4 RP11-196G11.1 IDH3G PCTP TPP1 NELFE ZNF691 ZNF606 PLPBP SMAP1 ATP5MC1 MARCHF3 TMUB1 COX6C HOXA3
PIP4K2C OGDH MICOS10 COX14 CAPG NGEF CRYL1 DNAJC15 MRPL43 ATP23 REEP4 RP11-20I23.3 METTL26 SFXN5 ARF3 CAAP1 PLPP6 AC241585.1 ABCC11 MRPL2 PBDC1 CPTP YIPF1 RP11-371E8.4 UQCRQ
TMEM187 BOLA3 COG1 C8orf82 KDELR1 CSTB ATP5IF1 RBBP8NL RETREG3 GLYCTK SCAMP2 CDPF1 PYM1 NDUFB5 AVPI1 SMIM19 NUDT16L2P DTNBP1 COA5 IP6K2 DMAC1 FSAF1 SNORC CCDC61 RP11-561C5.4
NDUFA1 DNAJC17 SRP14 OSGIN1 CHCHD5 DPM3 MMEL1 RAB2A RAB7A TMEM125 HAUS7 FARS2 MANSC1 STARD5 PHGR1 BLOC1S4 CPT2 CST3 FUT6 GPR160 ABHD8 UBE2L5 LRRC24 NDUFS5 TIMMDC1
TAPBPL GARIN5A EIF3K ZNF576 TMEM176B NOL7 TRAPPC14 ZNF226 MIF4GD ATP5MF COX6B1 C9orf152 DCAF6 C14orf93 BAD ATP5MJ F8A3 WDR83OS EIF2B1 DHX16 NDUFB6 KXD1 MAPK7 SLC51B PIK3R2
DUSP23 LAMTOR1 BTD CTC-487M23.8 SUPT7L PHF11 ISOC2 SH3BGRL3 MPV17 NDUFA12 GRB7 BAK1 OXNAD1 NDUFB1 ZNRF2 ATP5MC2 TTC38 TSLIG1 PPCS GTF3C5 FOLR2 MTLN BIN3 RP5-874C20.8 RBIS
AC104532.2 ISCA1 BFAR ZCCHC10 FAM162A EAF2 C11orf86 RAB11B DPM2 FAM3D TAPBP CARD16 PSMD10 MUS81 LGALS3 USP30 DCAKD DRAM2 CARD19 ETFRF1 ATOH1 PTRHD1 RPS28 COX5B CKMT1B
